Organism: Homo sapiens
Source: miEAA, GO Annotations indirect mature

microRNAs (76):
- hsa-let-7a-5p
- hsa-miR-1226-3p
- hsa-miR-125b-5p
- hsa-miR-1265
- hsa-miR-1343-5p
- hsa-miR-149-3p
- hsa-miR-151a-5p
- hsa-miR-151b
- hsa-miR-16-5p
- hsa-miR-181b-5p
- hsa-miR-182-5p
- hsa-miR-193b-3p
- hsa-miR-196b-5p
- hsa-miR-197-3p
- hsa-miR-216b-5p
- hsa-miR-219b-3p
- hsa-miR-222-3p
- hsa-miR-2355-3p
- hsa-miR-2392
- hsa-miR-27a-5p
- hsa-miR-302f
- hsa-miR-3150a-3p
- hsa-miR-3150b-3p
- hsa-miR-3158-3p
- hsa-miR-3175
- hsa-miR-330-5p
- hsa-miR-33a-3p
- hsa-miR-34a-5p
- hsa-miR-3667-3p
- hsa-miR-370-3p
- hsa-miR-423-3p
- hsa-miR-4286
- hsa-miR-4311
- hsa-miR-455-5p
- hsa-miR-4651
- hsa-miR-4720-3p
- hsa-miR-4721
- hsa-miR-4724-3p
- hsa-miR-4728-5p
- hsa-miR-4733-3p
- hsa-miR-4784
- hsa-miR-491-5p
- hsa-miR-506-5p
- hsa-miR-539-5p
- hsa-miR-5680
- hsa-miR-608
- hsa-miR-615-3p
- hsa-miR-6500-3p
- hsa-miR-671-5p
- hsa-miR-6716-5p
- hsa-miR-6751-5p
- hsa-miR-6752-5p
- hsa-miR-6756-5p
- hsa-miR-676-3p
- hsa-miR-6763-5p
- hsa-miR-6766-5p
- hsa-miR-6769b-5p
- hsa-miR-6785-5p
- hsa-miR-6803-5p
- hsa-miR-6817-3p
- hsa-miR-6825-5p
- hsa-miR-6835-5p
- hsa-miR-6842-5p
- hsa-miR-6873-3p
- hsa-miR-6883-5p
- hsa-miR-6886-5p
- hsa-miR-6893-3p
- hsa-miR-7-5p
- hsa-miR-7110-3p
- hsa-miR-7110-5p
- hsa-miR-873-5p
- hsa-miR-877-3p
- hsa-miR-892c-5p
- hsa-miR-92a-2-5p
- hsa-miR-93-3p
- hsa-miR-939-5p

microRNA set: RNA methylation (GO:0001510)
